Organism: Candida albicans SC5314
Source: Gene Ontology annotations
Aspect: biological process
Evidence codes: IMP mutant phenotype; ISS sequence or structural similarity

Genes annotated directly (2):
- MP65 (putative family 17 glucosidase): acts upstream of or within, ISS PMID:11083795
- XOG1: acts upstream of or within, IMP PMID:21713010

Further genes annotated to more specific terms (42):
ATG12, ATG18, BGL22, BIG1, CAALFM_C100860WA, CAALFM_C103330CA, CAALFM_C114060WA, CAALFM_C301820WA, CAALFM_C302930WA, CAALFM_C405350WA, CAG1, ENG1, EXG2, GAC1, GDB1, GLC3, GPA2, GPH1, GSC1, GSL1, GSL2, GSY1, KRE1, KRE5, KRE6,
KRE62, KRE9, PGA4, PGA5, PHR1, PHR2, PHR3, RHO1, SKN1, SKN2, SMI1, SMI1B, SPO72, SPR1, TPK1, TPK2, UGP1

GO term: glucan metabolic process
The chemical reactions and pathways involving glucans, polysaccharides consisting only of glucose residues.
Identifier: GO:0044042
Synonyms: glucan metabolism
Parent terms: is a polysaccharide metabolic process
Child terms with annotated genes: glycogen metabolic process (13); glucan biosynthetic process (24); glucan catabolic process (15); beta-glucan metabolic process (27)
